Organism: Danio rerio
Source: Alliance of Genome Resources disease annotations
Evidence codes: IEA electronic annotation

Associated genes (4):
- ctsbb (cathepsin Bb): marker via orthology, IEA based on Ctsb (Rno)
- glud1b (glutamate dehydrogenase 1b): marker via orthology, IEA based on Glud1 (Rno)
- glud1a (glutamate dehydrogenase 1a): marker via orthology, IEA based on Glud1 (Rno)
- ctsba (cathepsin Ba): marker via orthology, IEA based on Ctsb (Rno)

Disease: fascioliasis
A parasitic helminthiasis infectious disease that involves parasitic infection of the bile ducts of the liver by Fasciola hepatica or Fasciola gigantica. During the acute phase, manifestations include abdominal pain, hepatomegaly, fever, vomiting, diarrhea, urticaria and eosinophilia. Occasionally, infection occurs in intestinal wall, lungs, subcutaneous tissue, and pharyngeal mucosa.
Identifier: DOID:885
Synonyms: Fasciola hepatica infection; infection by Fasciola; liver flukes; sheep liver fluke infection
Parent terms: is a bile duct disease; is a fasciolopsiasis; is a Parasitic Liver Diseases
